cation channel complex (GO:0034703)
Caenorhabditis elegans, WormEnrichr library GO Cellular Component GeneRIF Predicted zscore

Set type: genes predicted for the term from their co-expression with genes already linked to it

Genes (200):
T03G6.3, C33A12.4, hasp-2, nssp-24, B0207.5, flp-5, flp-16, DH11.5, cah-2, unc-47, trpa-2, arrd-15, ZK757.2, clip-1, islo-1, unc-17, F47F2.1, C16C8.19, rab-3, AH9.6, pacl-1, C33G3.5, flp-27, F36G3.3, F14B6.2,
C34B4.3, odr-2, E04F6.10, H01G02.3, unc-4, rab-37, nhr-153, lgc-38, unc-43, try-8, hot-2, glna-3, bus-19, sue-1, clec-126, nssp-44, try-11, snn-1, C06E7.2, pghm-1, F58B4.6, sng-1, W05H12.1, F52A8.3, srlf-2,
amt-3, clec-92, T23F2.3, K06A4.2, Y110A2AL.6, unc-41, F53B1.3, nanp-1, crtc-1, frm-8, npr-23, tpan-1, abts-3, snt-1, Y6B3B.7, unc-80, sre-23, H10D18.5, clec-217, F38A6.4, shw-1, sipa-1, ser-7, Y73F8A.10, avr-14,
cdkl-1, cmk-1, unc-8, fkh-9, mec-3, M117.1, mps-1, cutl-15, F26C11.3, npr-18, F39D8.3, C08G9.1, glr-1, hot-1, F47B10.8, cat-1, cka-2, nssp-70, T06F4.1, F32B4.5, kcnl-1, dop-3, cal-4, nlp-9, madd-4,
F59A1.16, npr-29, scl-7, inx-1, T28D6.5, nhr-188, C16C8.10, lev-1, npr-3, F59B2.12, ins-1, npr-27, npr-2, snt-4, arrd-17, cwp-5, wdr-54, tig-2, unc-1, lec-2, Y50D4B.1, ptp-4A2, Y72A10A.1, shk-1, F13E6.2,
F19C7.8, ser-2, srt-49, W02C12.2, dmsr-2, hot-9, H21P03.10, glb-18, unc-14, tag-180, unc-77, B0563.6, T25F10.3, dyf-6, F14D7.12, glc-4, sru-26, mec-9, rbf-1, clec-130, srw-61, ptb-1, clec-161, F18E9.7, rgs-6,
C53C7.5, Y43F8C.16, F31E3.2, glr-5, lgc-55, nlp-6, rga-6, ttr-17, F20D6.8, F28E10.1, snt-3, inpp-1, Y57G11C.5, che-12, C17H12.10, F55D10.4, F18A11.5, cex-1, T01G1.2, C44B12.9, Y106G6G.2, lron-2, ZK1128.7, gar-2, zig-8,
unc-46, ins-18, nssp-63, F17H10.2, cah-6, hsd-2, twk-17, clec-125, ilys-4, sto-2, nssp-38, B0222.15, M176.10, nrx-1, twk-9, Y74C10AR.2, F43C9.2, sol-1, unc-58, dat-1, rgs-3, kcnl-4, ZC581.9, twk-43, rom-2
